# Osteoclast specific

Organism: Homo sapiens
Source: Enrichr library Enrichr Users Contributed Lists 2020
Set type: gene lists contributed by users
Resource: https://maayanlab.cloud/Enrichr

Genes (981):
ABCB4, ABCB5, ABCB6, ABCC1, ABCC3, ABCC5, ABCD4, ABCG4, ABHD17A, ABLIM2, ABLIM3, ACKR5, ACO1, ACOT11, ACOT13, ACRBP, ACTN2, ACVR2B, ADAMDEC1, ADAMTS14, ADAMTS6, ADAMTS8, ADAP2, ADCK2, ADCK5,
ADCY10, ADRB3, AGAP1, AGAP3, AHDC1, AHNAK2, AK1, AK5, AKAP7, AKR7A2, AKR7A3, AKR7L, ALDH16A1, ALDH3A1, ALDH4A1, ALDH7A1, ALDOA, ALG1, ALG1L2, ALS2CL, AMPD3, ANKDD1A, ANKRD46, AOC3, AP1S1,
AP2A2, AP2S1, APC, APLN, APOBEC4, APOLD1, APPL2, AQP11, ARFGEF3, ARG2, ARHGAP18, ARHGAP20, ARHGAP22, ARHGAP24, ARHGAP42, ARHGAP5, ARHGAP6, ARHGEF10L, ARHGEF11, ARHGEF16, ARHGEF37, ARL10, ARMC9, ARMCX1, ARMCX5-GPRASP2,
ARPIN, ARRB1, ART4, ASIC1, ASPH, ASTN2, ATOH7, ATOX1, ATP11C, ATP6AP1, ATP6V1C1, ATP8B1, ATRNL1, AVPR2, AWAT2, B3GNT2, B3GNT7, B3GNT9, B4GALNT3, BAMBI, BANF2, BCAM, BCAT1, BCKDHB, BEST3,
BEX3, BFSP1, BIN1, BIVM, BLNK, BLOC1S2, BLVRB, BMP2, BMP8A, BMP8B, BMPR1A, BNC2, BNIP3, BSN, BTF3L4, BUB1B, BUB1B-PAK6, C1QA, C1QB, C1QC, C1QTNF3, C1QTNF5, C2CD2, C3, CA12,
CA2, CA9, CACNB3, CADM1, CALD1, CALHM1, CALHM2, CAPG, CAPN2, CASKIN1, CASP12, CBLN3, CC2D1B, CCAR2, CCDC106, CCDC174, CCDC80, CCL1, CCL2, CCL7, CCND1, CCR10, CD151, CD163, CD59,
CD84, CDC42BPA, CDK18, CDK4, CDK5, CDKL1, CDKN2A, CDKN2B, CELF4, CELSR2, CEP170B, CERS1, CES3, CGA, CGB1, CGB2, CGB3, CGB5, CGB7, CGB8, CHCHD6, CHID1, CHRNA6, CITED1, CLCA1,
CLCNKA, CLCNKB, CLDN23, CLDN6, CLN6, CMAS, CMBL, CMKLR1, CNRIP1, CNTNAP1, COBL, COBLL1, COL23A1, COL24A1, COL27A1, COL6A1, COL6A2, COLEC12, COLGALT1, COLQ, CORO2B, COX6A2, CPA6, CPB2, CPEB1,
CPM, CRACR2B, CREG2, CRHBP, CRTAP, CRYBA4, CRYBB1, CSF1R, CSPG4, CTNND1, CTSF, CTSK, CTSL, CTSV, CTTN, CUEDC1, CUEDC2, CXCL1, CXCL12, CXCL2, CXCL3, CXCL5, CXCL6, CYB561A3, CYB5R1,
CYFIP1, CYP27A1, CYP4F11, CYP4F12, CYP4F2, CYP4X1, DAB1, DAB2IP, DCAF4, DCAF4L1, DCAF4L2, DCBLD1, DCBLD2, DDAH1, DEFB124, DGKI, DHRS4, DHRS4L1, DHRS4L2, DIRAS2, DISP1, DIXDC1, DMD, DNA2, DNAH14,
DNAJB1, DNAJC14, DNAJC5B, DNTT, DOK7, DPP4, DPY19L4, DRAM1, DTNB, DTX4, DUBR, DUSP15, DYNC1I1, DYRK3, DYRK4, DYSF, ECM1, EDA, EDEM2, EDN2, EFCAB12, EFNA1, EFR3B, EGFL7, EHD2,
EHD3, EIF3D, EIF4G3, ELDR, ELFN2, ELOVL6, EMC3, EMILIN1, EMX1, ENO2, ENTPD1, EOGT, EPB41L3, EPHB2, EPHX1, ESRP2, ESYT3, ETHE1, ETV5, EVA1B, EVC, EVC2, EXOC6, F8, FAAP20,
FABP6, FADS3, FAM167A, FAM174B, FAM184A, FAM216B, FAM229A, FAM78B, FAM81A, FANCE, FAP, FARP1, FAT2, FBLN5, FBXL15, FBXO16, FBXO7, FCGBP, FCGR1A, FCGR1BP, FCGR3A, FCGR3B, FCGRT, FCHO2, FGD1,
FJX1, FKBP6, FKBP9, FMN1, FMNL3, FN1, FN3K, FNDC4, FNDC5, FOLR2, FOLR3, FOXRED2, FOXS1, FRMD4B, FUCA1, FUT8, FZD5, GABRR2, GAL3ST4, GALE, GALNT1, GALNT14, GALNT6, GAPDHS, GATM,
GCKR, GCNT2, GDF1, GDI1, GIPC1, GJB5, GLIS3, GLMP, GLUL, GNA11, GNG12, GNPDA1, GNPDA2, GNPTAB, GOT1, GPC1, GPC2, GPR150, GPR180, GPR85, GPRASP2, GPRIN1, GRIN3B, GRPR, GRWD1,
GSDMA, GSR, GSTCD, GSTM4, HACD3, HAMP, HBB, HBD, HCFC1R1, HCRT, HEATR6, HEBP1, HECTD3, HES6, HEYL, HFE, HFM1, HGD, HKDC1, HNMT, HPN, HRC, HRK, HS3ST1, HS3ST2,
HS6ST1, HSD17B14, HSF4, HSPB9, HSPG2, HTR2B, HTRA3, IBA57, ID3, IFFO1, IFT122, IGFBP4, IGSF21, IL10, IL16, INHA, INPP5E, IQSEC1, IRAK1BP1, IRF6, ITGB3, ITGB5, JAKMIP2, JDP2, KANK1,
KANK2, KANK4, KAT2A, KCNE4, KCNH4, KCNIP2, KCNQ1, KCNQ4, KCTD1, KHDRBS3, KHK, KHNYN, KIAA0319, KIAA1671, KIF16B, KIF21A, KIF6, KIFC3, KIRREL2, KITLG, KLHDC8B, KLHL41, KLK10, KRTAP5-10, KRTAP5-2,
KRTAP5-7, LAMA3, LAMB1, LAMC1, LENG9, LEP, LGALS3BP, LGI2, LGMN, LGR4, LHB, LHFPL2, LIMK1, LIMS1, LINGO1, LINGO3, LINGO4, LIPC, LNX1, LPAR5, LPAR6, LPIN1, LRCH1, LRP1, LRP3,
LRRC4C, LRRC8E, LRRN4, LRTM2, LSS, LTBP2, LTBP4, LURAP1, LYPLA2, MACROD1, MAFB, MAGED1, MAMLD1, MAMSTR, MANEAL, MAP2, MAP3K10, MAP7, MAPK12, MAPRE3, MAST2, MATN3, MATR3, MBD4, MC1R,
MCHR1, MDFIC, ME1, ME3, MEI1, MEPE, MERTK, MFAP3L, MFRP, MGAT3, MGLL, MICAL3, MICOS10-NBL1, MIEF1, MIR125A, MIR137, MIR146A, MIR146B, MIR148A, MIR181C, MIR181D, MIR193A, MIR199A2, MIR199B, MIR205,
MIR22HG, MIR26A1, MIR28, MIR3154, MIR326, MIR34A, MIR365A, MIR365B, MIR424, MIR503, MIR99B, MIRLET7E, MKNK1, MKRN3, MMP14, MMP15, MMP19, MMP2, MMP7, MMP9, MNMIP1, MOB3C, MORN4, MRO, MRPL15,
MS4A6A, MS4A6E, MSANTD3, MSMO1, MT1X, MT2A, MTMR2, MTUS1, MYBL2, MYL4, MYO10, MYO1B, MYO1E, MYO5A, MYOC, NAGLU, NAGS, NAV1, NAV2, NBL1, NCK1, NCS1, NDRG3, NDUFA3, NEFH,
NEURL1B, NHSL3, NICN1, NIPAL4, NLN, NLRP14, NMNAT2, NMT2, NOL3, NOS3, NOTCH3, NPAS3, NPB, NPC1, NPDC1, NPL, NQO1, NRCAM, NRP2, NT5DC2, NUAK1, NUBP1, NUDT12, NUP93, NXPH4,
NYAP1, OBSL1, OLFML2B, OLFML3, OPHN1, OPLAH, OR2AG1, OR2AG2, OR8B12, OSBP2, OSBPL10, OSBPL1A, OSBPL3, OSBPL6, OSCAR, OST4, OTUD7B, OXR1, P4HA3, PAK6, PALLD, PANX1, PAPSS1, PAQR4, PAQR5,
PARVA, PATJ, PCDHGA10, PCDHGA11, PCDHGC3, PCNX2, PCSK6, PDCD2L, PDCL, PDE1B, PDE2A, PDE3A, PDE4D, PDE4DIP, PDE6G, PDGFB, PDIA5, PDPN, PF4, PF4V1, PGBD1, PGBD2, PGF, PHAX, PHC2,
PHKA1, PHLDB1, PIGR, PIH1D1, PINLYP, PIR, PITHD1, PITX3, PKD1L3, PLA2G15, PLA2G1B, PLA2G7, PLAU, PLCB3, PLCB4, PLEK2, PLEKHG4, PLEKHG6, PLEKHH1, PLPP4, PLS1, PLS3, PLTP, PLXNB3, PLXND1,
PMP22, PNKD, PODXL, POMT1, POP1, PPBP, PPFIA4, PPM1H, PPP1R1A, PPP1R26, PRDM5, PRDX2, PRELID3A, PRKAG3, PROZ, PRPF40B, PRR5, PRRG1, PRSS1, PRSS2, PRSS3, PRSS35, PRSS3P2, PSCA, PSD,
PTCH2, PTGR1, PTH2, PTPN21, PTPRE, PTPRM, PYGO1, PYY, PYY3, RAB13, RAB38, RAB3IL1, RAB5C, RAB7B, RABL2A, RABL2B, RAC3, RAPGEFL1, RAPH1, RARRES1, RASA4, RASA4B, RASSF8, RBFOX2, RCBTB2,
RCN3, RDH11, RDH12, REEP4, REM1, RENBP, RESP18, REXO2, RFTN2, RGL1, RGS10, RGS16, RGS3, RHBDL1, RHOD, RIDA, RILPL1, RIMS3, RIOK1, RND3, RNF135, RPA3, RRN3, RRN3P2, RSRC1,
RTN4RL2, S1PR2, SACS, SAMD4A, SASH1, SCAMP2, SCAMP5, SCARB1, SCGB1A1, SCN3B, SCRN2, SCRT2, SDC1, SDC3, SDR9C7, SEC14L2, SEMA3A, SERHL, SERHL2, SERPINB12, SERPINH1, SFMBT2, SGSM3, SGTB, SH2D6,
SH3PXD2B, SH3RF2, SHC3, SHCBP1L, SHMT1, SHOX2, SHROOM4, SIGLEC1, SIGLEC24P, SIGLECL1, SIN3B, SKIDA1, SLAMF6, SLAMF8, SLC11A2, SLC12A5, SLC16A10, SLC17A7, SLC23A2, SLC25A4, SLC27A1, SLC2A5, SLC2A8, SLC35F6, SLC35G1,
SLC36A1, SLC37A4, SLC38A6, SLC38A7, SLC39A8, SLC41A2, SLC44A3, SLC46A1, SLC47A1, SLC47A2, SLC4A2, SLC4A8, SLC6A7, SLC7A8, SLC9A6, SLC9A9, SLCO2B1, SLCO4A1, SLFN14, SMAD9, SMG5, SMIM10L1, SNCA, SNX10, SNX2,
SNX24, SNX6, SOX13, SP6, SPACA6, SPARC, SPATA31E1, SPC24, SPESP1, SPINK6, SPMAP2L, SPNS2, SPP1, SPRY1, SPRY4, SPTBN4, SRC, SRPX2, SSX2IP, ST3GAL5, STAB1, STAG3, STEAP3, STOM, STON1,
STON1-GTF2A1L, STOX2, STX2, SYDE1, SYNC, SYNE4, SYPL2, TAC4, TACC2, TANC1, TAS2R41, TBATA, TBC1D14, TBC1D4, TBC1D8B, TCEAL9, TDP2, TDRKH, TEAD4, TEC, TECR, TEDDM1, TFAP2C, TFCP2L1, TFPI,
TGFBI, THOC6, TLE6, TLK1, TM7SF2, TMBIM6, TMCC1, TMCC2, TMED3, TMEM101, TMEM119, TMEM121, TMEM132A, TMEM138, TMEM150B, TMEM158, TMEM17, TMEM171, TMEM198B, TMEM200B, TMEM221, TMEM26, TMEM263, TMEM37, TMEM45A,
TMEM51, TMEM54, TMEM86A, TNC, TNFRSF11A, TNFRSF12A, TNFRSF17, TNFSF9, TNIK, TNP1, TNS1, TOM1L1, TPBGL, TPM2, TPM4, TRIB3, TRIM32, TRIM50, TRMT5, TRPC2, TRPM4, TRPV4, TSC22D1, TSC22D3, TSHR,
TSHZ3, TSKU, TSPAN10, TSPAN14, TSPAN15, TSSK3, TTC38, TTC39A, TTC9B, TTLL9, TUBB2A, TUBB3, TUBG2, TXNDC12, TXNRD3, UACA, UHRF2, ULK3, UNC13A, UROD, USP46, USP54, USP6NL, VAX1, VCAM1,
VKORC1L1, VSIG10, VSIG4, VWA5A, WDFY3, WDR81, WDR91, WFDC21P, WSCD2, WWC1, YBX2, ZBTB20, ZBTB7C, ZC3H12C, ZCCHC4, ZDHHC21, ZKSCAN3, ZKSCAN4, ZNF112, ZNF205, ZNF324, ZNF324B, ZNF358, ZNF462, ZNF622,
ZNF629, ZNF670, ZNF691, ZNF703, ZNF746, ZNF880
